GO0005501 retinoid binding
Mus musculus, miEAA, miRWalk GO mature

microRNAs (2):
- mmu-let-7b-5p
- mmu-miR-9-5p
